ZNHIT1 (Homo sapiens): relations recorded in MSigDB transcription factor motif sets

ZNHIT1 has its expression controlled by EGR1; EGR4; GABPB1; NRF1.